Factor: lin-36 (Protein lin-36)
Species: Caenorhabditis elegans
Database: ChIP-Atlas target genes
Method: ChIP-seq peaks within 1 kb of the transcription start site, averaged over public experiments; at most 1,000 genes are listed

Genes ranked by mean peak score (1000):
metr-1, ppfr-2, D2092.10, T26E3.5, T26E3.4, eelo-2, R05H5.3, pqn-21, cye-1, pptr-2, set-21, rpl-7A, sec-12, K02B12.2, rab-18, par-2, kbp-4, Y39B6A.43, F57C9.4, fbxa-27, fbxa-26, rbg-2, T22C1.12, rif-1.1, F11E6.10,
pig-1, rme-8, sec-61.G, F32D8.7, F32D8.13, rpl-35, clec-104, ciao-1, F53F1.3, C13B4.1, pafo-1, C55A6.7, C55A6.11, Y73B3A.4, smr-1, nasp-2, C50B6.3, slc-36.4, sna-2, T13F2.6, umps-1, iff-1, Y66D12A.10, aspm-1, lipt-1,
E03H4.8, M70.5, dhhc-4, ZK757.1, plk-1, tol-1, Y17G7B.18, nstp-5, unc-45, vps-22, C27F2.9, pash-1, fbxc-39, dph-2, C09G5.7, ZK829.7, rnr-1, hcp-2, atl-1, F36D3.1, mcm-2, tasp-1, rnf-113, K01G5.10, hyls-1,
hpo-9, cls-3, prx-19, mys-1, VC5.2, W02H5.2, W02H5.19, W02H5.11, rde-2, pfd-6, fan-1, mcd-1, mrps-16, ilcr-2, H35B03.2, cav-2, micu-3, rpb-8, rars-1, wdr-12, mff-2, fbxb-98, C16C4.18, klp-18, cogc-2,
madf-8, gsr-1, tkt-1, lipl-7, pph-4.2, efr-3, T10E9.8, T10E9.2, nemp-1, magu-1, Y53C12A.3, slc-25A32, gei-14, cyk-7, eef-1G, ctf-4, ndc-80, col-2, ddx-10, C47G2.3, cyn-10, dhs-1, let-754, C29E4.15, ttc-7,
ddp-1, F01F1.3, F01F1.15, F01F1.11, wht-3, har-1, F58A4.2, btb-4, bath-5, F59H6.14, tomm-20, rft-2, C49A9.10, penr-1, fipr-17, exos-1, Y48A6B.3, K02F3.2, suds-3, rmh-2, cdt-1, knl-1, C02F5.2, C02F5.10, gtbp-1,
glt-3, K08F4.3, isy-1, fbxa-90, efl-1, top-2, npp-3, pdhk-2, tag-77, mes-6, cks-1, C09G4.4, tbck-1, fbxb-88, sri-5, rsr-1, W04B5.5, W04B5.3, mesp-1, acdh-13, tin-13, DY3.8, hum-1, srr-10, clic-1,
utp-20, pir-2, cmtr-2, lrpr-1, sas-4, F10E9.11, F10E9.10, try-3, paqr-1, F02E9.3, F02E9.1, F40E3.3, nol-6, Y51H7C.3, dbt-1, mrpl-47, dnj-9, elb-1, Y41C4A.9, Y41C4A.11, usp28, rmif-2, Y104H12D.2, Y87G2A.18, Y87G2A.1,
pfd-5, exos-9, phb-2, C30F12.2, vig-1, mrpl-55, crn-1, zen-4, unc-61, mrt-2, rfc-1, pmp-3, ska-3, rps-12, npp-22, pfs-2, agl-1, sup-35, Y48A6C.4, lsy-2, idh-1, mec-6, tba-2, C47B2.2, rcat-1,
tost-1, arx-6, C35D10.1, kle-2, C29E4.12, aipl-1, tra-3, dld-1, nspg-9, cpi-2, R01B10.3, dnj-27, fncm-1, let-630, hcp-6, trm-2A, fmo-5, Y54G2A.12, T25G3.3, stip-1, C07E3.9, gmpr-1, H14E04.2, spas-1, nbet-1,
Y59E9AL.36, taf-6.2, Y37E11AL.3, T26C5.3, kin-19, npp-19, daf-15, nssp-45, F28C1.1, C54D10.10, mel-32, sars-2, mdh-2, W03B1.9, F20H11.4, tag-280, eif-3.C, tag-281, thoc-5, supr-1, dnj-28, cwc-15, sut-6, B0511.19, isw-1,
vps-28, vars-1, let-391, lin-36, spsb-1, Y32H12A.8, W03A5.2, F38A1.8, thk-1, rad-51, F53H1.4, ddx-46, dnsn-1, C24H12.4, vps-51, lin-35, Y59C2A.2, C33C12.10, F40D4.17, teg-1, mcm-10, sld-2, larp-5, Y47H9C.12, gap-3,
syf-3, kup-1, pold-1, npp-12, T23H2.3, rsp-4, ndx-6, cdc-48.1, C06A1.7, C06A1.6, cdc-73, zip-4, nol-58, swsn-7, pqn-80, rpl-37A, bop-1, cdk-2, kbp-1, cra-1, K04C2.8, tyms-1, che-3, parp-1, gcn-1,
gskl-1, hira-1, div-1, cor-1, T26C11.4, misc-1, B0432.10, Y55F3BR.1, zhit-1, acl-2, prcc-1, C39E9.12, plp-1, F45E4.6, rpl-22, ify-1, dpl-1, rom-4, set-18, pola-1, Y47D3A.1, men-1, vab-10, zig-11, set-17,
T21B10.4, san-1, ZC328.5, vha-16, mrpl-36, W09C5.12, wrt-5, pcn-1, ego-2, Y53H1C.3, mtr-4, catp-6, M01H9.3, T07F10.3, ran-1, dkc-1, Y65B4BL.7, gex-3, simr-1, C06A5.3, vrp-1, Y54G2A.28, hcp-1, vps-33.1, sdz-1,
tram-1, C24F3.2, smu-1, Y41E3.1, ubc-7, hrpu-2, exl-1, cox-5A, Y55F3BR.6, phm-2, wdr-60, C27F2.7, C27F2.10, grif-1, nth-1, mcm-5, exos-2, orc-5, cyb-1, hrpa-1, elo-1, ndua-5, Y32B12B.2, Y32B12B.1, lsm-5,
wdr-46, cest-5.1, C01B10.9, unc-59, W09C5.1, rsl-24D1, eas-1, mppb-1, fem-3, vps-39, set-2, knl-2, wshc-4, D2005.4, D2005.3, mafr-1, lpd-3, C45G9.2, C45G9.11, rnf-1, ints-1, F19B10.1, mif-3, F13G3.10, ttc-37,
rcq-5, his-69, nduf-2.2, dlc-1, pole-3, cash-1, zyg-1, sam-4, ddl-1, F59E12.17, npp-5, F07A11.4, ahcy-1, Y4C6B.7, Y4C6B.1, let-858, gip-2, rbd-1, T23F6.3, ZK795.3, ZK795.2, rps-20, ldp-1, ekl-4, Y105E8A.14,
C03H5.5, C03H5.3, ric-19, pmlr-1, C32E8.4, skpt-1, F48E8.8, M57.2, M57.1, K07B1.7, ZK418.5, slmp-1, nep-26, mdt-22, clpp-1, tipn-1, F23C8.8, F59A6.11, ppm-1.D, Y54F10BM.13, srg-53, T02B11.8, F13A7.14, atm-1, F56C11.3,
skih-2, F01G4.4, mcm-3, nssp-71, spig-16, haf-6, Y71H2AM.3, smg-5, mog-3, mcm-7, hpo-18, figl-1, bca-2, Y116A8C.30, mlc-5, hip-1, smc-5, sws-1, mrps-35, gcn-2, Y81G3A.1, rps-5, smc-4, F35G12.7, emb-5,
acy-1, ubc-18, rpb-11, W01G7.4, R01H2.8, F54D10.5, romo-1, ufd-3, C05C10.5, mes-2, K03H1.7, spd-1, Y34D9A.3, F18A11.2, rde-4, noca-1, cox-14, Y70G10A.4, algn-10, thum-1, F44E2.9, F44E2.8, syp-3, F39H2.3, sas-5,
piit-1, F13H8.2, klp-13, ivns-1, tmem-138, pch-2, rab-5, nmat-2, C37A5.7, Y57A10A.14, Y57A10A.13, szy-20, C18E9.5, sys-1, hex-3, fbxb-85, tmie-1, F22E5.9, F22E5.21, cdgs-1, tag-52, daao-1, Y69A2AR.28, rde-3, K04F10.3,
dock-11, F22G12.4, mcm-6, R10E11.9, W04A8.2, W04A8.1, rha-2, ruvb-2, T22D1.18, fce-2, F48F5.8, orc-3, Y53C12A.6, prp-19, emb-1, K10D2.5, arl-13, sec-31, F16G10.11, rga-4, acl-6, F08F3.8, lin-61, bub-1, mrpl-44,
mccc-2, tfg-1, tdpt-1, srpa-68, srh-16, F26G1.1, sucl-2, mcm-4, Y39G10AR.32, pop-1, ari-1.4, alh-1, sluh-7, gbas-1, adk-1, C09E9.1, ife-3, B0348.10, Y71F9B.6, kbp-5, ndua-13, F26D11.13, F26D11.12, tsfm-1, capg-2,
tofu-6, dnj-23, T24H10.4, rps-15A, polh-1, mak-2, fbxc-23, csc-1, sop-3, frg-1, dbd-14, spot-1, B0361.11, nprt-1, F40F8.11, F53A3.7, xpb-1, Y66D12A.16, fbxc-14, C32B5.15, spin-4, rsp-3, slc-36.1, klp-19, pqn-51,
K11D12.14, ugt-64, str-225, smg-8, lem-4, ctf-8, Y55F3BR.11, T22C1.5, nop-1, nono-1, haf-3, F57A10.2, nurf-1, nefr-1, sep-1, psf-1, dtmk-1, R53.4, K08D10.11, mbtr-1, Y48G1A.2, Y48G1A.1, cas-2, eif-3.B, snrp-3,
capg-1, F23H12.3, cct-5, atf-7, F25F2.1, rrp-8, pals-34, cbd-1, lep-2, mrpl-28, strm-1, cic-1, npp-23, enee-1, snt-2, rps-29, sod-1, marb-1, Y39G8B.2, F35G2.3, mdf-1, cct-8, Y55F3AR.2, cyn-1, ima-2,
rpl-3, kbp-3, usip-1, srd-4, fzy-1, F12A10.8, ctns-1, cdc-48.2, Y53F4B.9, Y53F4B.11, btf-1, chd-1, spn-4, spe-39, cua-1, K04G2.7, lin-9, upp-1, tmed-1, lex-1, coh-3, bmk-1, eco-1, rcor-1, C06A6.2,
C04A11.2, tag-272, F19B6.1, pole-1, rps-28, Y41D4B.4, mecr-1, ndx-7, scc-1, rpn-5, cogc-6, air-1, gcy-28, F54E7.9, exo-1, cls-2, R107.5, set-16, drr-2, spdl-1, snpc-1.1, vha-3, vha-11, Y38F2AL.12, F36A2.7,
rbm-28, panl-2, F31E3.12, cku-80, R07E5.7, rpn-11, K07D4.2, cki-2, rgr-1, gpr-2, lhgd-1, tat-4, blos-4, T24H7.9, ung-1, Y56A3A.31, attf-2, F09G2.2, zwl-1, dot-1.1, trpp-10, set-9, E01B7.2, C06H5.8, rps-19,
hsr-9, C18D4.6, slr-2, Y59A8B.12, Y62F5A.12, rpt-1, allo-1, R102.11, hel-1, C26D10.4, his-41, lst-4, ccar-1, rod-1, pycr-4, cgh-1, C07H6.9, sap-140, ncap-1, Y110A2AR.1, ZK643.5, ZK643.2, F26E4.3, pole-4, nsun-5,
metl-2, rtcb-1, hmg-1.2, mtm-9, pdr-1, mdt-29, cyk-4, Y71F9AL.12, spg-7, F26G1.15, F55A11.4, hat-1, M03C11.3, nra-2, lin-53, mrrf-1, ciao-2B, pqbp-1.1, ssup-72, pid-5, orc-1, dhs-11, spop-1, trm-61A, chaf-1,
T10B5.3, Y69A2AR.32, rps-23, dpm-3, sec-24.1, air-2, melo-2, B0207.6, rrf-2, mtx-1, dnj-12, lhpp-1, Y54G9A.5, rpl-41.2, rpl-41.1, M04F3.5, nfi-1, icp-1, Y39G10AR.9, mog-4, Y44A6C.1, sqv-6, Y50D4C.6, C01F6.14, B0212.3,
pygl-1, ttr-20, ama-1, R02F2.7, R02F2.4, snf-6, sup-46, prmt-9, B0462.5, mtg-1, F26F4.8, ppm-1.A, rpb-6, dohh-1, fcd-2, C25A11.2, F40F12.9, gln-5, atf-4, T04C10.11, swsn-4, spo-11, rde-10, pcmd-1, dhhc-7,
zipt-1, psf-2, H05C05.2, mtrf-1L, atg-4.1, wah-1, imb-3, mrpl-15, npp-9, golg-4, F59A2.5, srx-31, gei-4, W08F4.1, fbxl-2, pri-1, F58A4.6, rpc-1, C42D4.18, drap-1, lig-1, C29A12.1, hpo-8, T15B7.15, rhgf-3,
hsd-2, brd-1, K04C2.2, par-5, Y45G12C.16, M117.3, C13B7.6, fbxa-166, irld-1, F56A8.3, sly-1, sip-1, pisy-1, ZK1055.4, Y75B8A.7, thoc-3, spd-2, F32H2.10, brc-1, acs-19, hcp-4, dog-1, F33H2.2, spd-5, npp-6,
toe-2, VW02B12L.2, app-1, aagr-3, hut-1, Y73B6BL.29, swsn-3, Y50E8A.12, him-6, rsp-6, C33H5.13, pho-12, mai-2, B0546.4, Y54F10BM.21, oac-36, citk-1, cid-1, srz-62, lam-1, W03F8.4, ttb-1, wapl-1, htz-1, gpap-1,
scpr-1, ubxn-3, F54D5.5, F48A11.4, rpl-15, K11H12.8, K11H12.1, wdfy-2, spe-41, sti-1, cpsf-1, sel-9, W02D7.6, lpd-6, dscc-1, clec-262, ZC434.8, tofu-2, spig-1, polq-1, him-10, cdc-7, lips-15, ceh-100, F56D2.2,
ceh-39, T26C11.9, rgs-5, lgg-3, B0336.7, dcr-1, apc-2, Y71G12A.4, hpr-17, F32A11.1, cyb-3, T06E6.1, H06I04.3, wrm-1, usp-46, snr-6, Y49E10.16, rnp-6, pas-5, nuaf-1, bir-2, metl-17, F32A7.8, cyn-3, wdr-5.3,
mre-11, Y37A1A.2, rad-50, Y50D4A.1, ife-5, R52.6, hasp-1, math-1, bath-24, W08F4.10, Y42H9AR.4, Y42H9AR.1, F21D5.7, F21D5.6, fbxa-48, dao-5, nkcc-1, vps-15, ptpn-22, rpl-37.1, Y47G6A.14, W09G3.8, F53E10.6, grd-6, sgo-1
